WP_ANGIOPOIETIN_LIKE_PROTEIN_8_REGULATORY_PATHWAY
Homo sapiens, MSigDB 2026.2.Hs, WikiPathways

Angiopoietin like protein 8 regulatory pathway

Exact source: WP3915

Members (132):
- ABCG5 (ATP binding cassette subfamily G member 5)
- ABCG8 (ATP binding cassette subfamily G member 8)
- AKT1 (AKT serine/threonine kinase 1)
- AKT2 (AKT serine/threonine kinase 2)
- ANGPTL8 (angiopoietin like 8)
- CAP1 (cyclase associated actin cytoskeleton regulatory protein 1)
- CBL (Cbl proto-oncogene)
- CBLB (Cbl proto-oncogene B)
- CBLC (Cbl proto-oncogene C)
- CRK (CRK proto-oncogene, adaptor protein)
- CYP2B6 (cytochrome P450 family 2 subfamily B member 6)
- CYP3A4 (cytochrome P450 family 3 subfamily A member 4)
- CYP7A1 (cytochrome P450 family 7 subfamily A member 1)
- DIO2 (iodothyronine deiodinase 2)
- EIF4E (eukaryotic translation initiation factor 4E)
- EIF4EBP1 (eukaryotic translation initiation factor 4E binding protein 1)
- EXOC7 (exocyst complex component 7)
- FASN (fatty acid synthase)
- FBP1 (fructose-bisphosphatase 1)
- FLOT1 (flotillin 1)
- FLOT2 (flotillin 2)
- FOXO1 (forkhead box O1)
- FOXO3 (forkhead box O3)
- G6PC1 (glucose-6-phosphatase catalytic subunit 1)
- GSK3A (glycogen synthase kinase 3 alpha)
- GSK3B (glycogen synthase kinase 3 beta)
- GYS1 (glycogen synthase 1)
- HRAS (HRas proto-oncogene, GTPase)
- INS (insulin)
- INSR (insulin receptor)
- IRS1 (insulin receptor substrate 1)
- IRS2 (insulin receptor substrate 2)
- IRS4 (insulin receptor substrate 4)
- LPL (lipoprotein lipase)
- MAP2K1 (mitogen-activated protein kinase kinase 1)
- MAP2K2 (mitogen-activated protein kinase kinase 2)
- MAP2K3 (mitogen-activated protein kinase kinase 3)
- MAP2K4 (mitogen-activated protein kinase kinase 4)
- MAP2K5 (mitogen-activated protein kinase kinase 5)
- MAP2K6 (mitogen-activated protein kinase kinase 6)
- MAP2K7 (mitogen-activated protein kinase kinase 7)
- MAP3K1 (mitogen-activated protein kinase kinase kinase 1)
- MAP3K10 (mitogen-activated protein kinase kinase kinase 10)
- MAP3K11 (mitogen-activated protein kinase kinase kinase 11)
- MAP3K12 (mitogen-activated protein kinase kinase kinase 12)
- MAP3K13 (mitogen-activated protein kinase kinase kinase 13)
- MAP3K14 (mitogen-activated protein kinase kinase kinase 14)
- MAP3K2 (mitogen-activated protein kinase kinase kinase 2)
- MAP3K3 (mitogen-activated protein kinase kinase kinase 3)
- MAP3K4 (mitogen-activated protein kinase kinase kinase 4)
- MAP3K5 (mitogen-activated protein kinase kinase kinase 5)
- MAP3K6 (mitogen-activated protein kinase kinase kinase 6)
- MAP3K7 (mitogen-activated protein kinase kinase kinase 7)
- MAP3K8 (mitogen-activated protein kinase kinase kinase 8)
- MAP3K9 (mitogen-activated protein kinase kinase kinase 9)
- MAP4K1 (mitogen-activated protein kinase kinase kinase kinase 1)
- MAP4K2 (mitogen-activated protein kinase kinase kinase kinase 2)
- MAP4K3 (mitogen-activated protein kinase kinase kinase kinase 3)
- MAP4K4 (mitogen-activated protein kinase kinase kinase kinase 4)
- MAP4K5 (mitogen-activated protein kinase kinase kinase kinase 5)
- MAPK1 (mitogen-activated protein kinase 1)
- MAPK10 (mitogen-activated protein kinase 10)
- MAPK11 (mitogen-activated protein kinase 11)
- MAPK12 (mitogen-activated protein kinase 12)
- MAPK13 (mitogen-activated protein kinase 13)
- MAPK14 (mitogen-activated protein kinase 14)
- MAPK3 (mitogen-activated protein kinase 3)
- MAPK4 (mitogen-activated protein kinase 4)
- MAPK6 (mitogen-activated protein kinase 6)
- MAPK7 (mitogen-activated protein kinase 7)
- MAPK8 (mitogen-activated protein kinase 8)
- MAPK9 (mitogen-activated protein kinase 9)
- MAPKAP1 (MAPK associated protein 1)
- MINK1 (misshapen like kinase 1)
- MLST8 (MTOR associated protein MLST8)
- MLXIPL (MLX interacting protein like)
- MTOR (mechanistic target of rapamycin kinase)
- NR1H3 (nuclear receptor subfamily 1 group H member 3)
- PCK1 (phosphoenolpyruvate carboxykinase 1)
- PDPK1 (3-phosphoinositide dependent protein kinase 1)
- PIK3C2A (phosphatidylinositol-4-phosphate 3-kinase catalytic subunit type 2 alpha)
- PIK3C2G (phosphatidylinositol-4-phosphate 3-kinase catalytic subunit type 2 gamma)
- PIK3C3 (phosphatidylinositol 3-kinase catalytic subunit type 3)
- PIK3CA (phosphatidylinositol-4,5-bisphosphate 3-kinase catalytic subunit alpha)
- PIK3CB (phosphatidylinositol-4,5-bisphosphate 3-kinase catalytic subunit beta)
- PIK3CD (phosphatidylinositol-4,5-bisphosphate 3-kinase catalytic subunit delta)
- PIK3CG (phosphatidylinositol-4,5-bisphosphate 3-kinase catalytic subunit gamma)
- PIK3R1 (phosphoinositide-3-kinase regulatory subunit 1)
- PIK3R2 (phosphoinositide-3-kinase regulatory subunit 2)
- PIK3R3 (phosphoinositide-3-kinase regulatory subunit 3)
- PIK3R4 (phosphoinositide-3-kinase regulatory subunit 4)
- PRKAA1 (protein kinase AMP-activated catalytic subunit alpha 1)
- PRKAA2 (protein kinase AMP-activated catalytic subunit alpha 2)
- PRKAB1 (protein kinase AMP-activated non-catalytic subunit beta 1)
- PRKAB2 (protein kinase AMP-activated non-catalytic subunit beta 2)
- PRKAG1 (protein kinase AMP-activated non-catalytic subunit gamma 1)
- PRKAG2 (protein kinase AMP-activated non-catalytic subunit gamma 2)
- PRKAG3 (protein kinase AMP-activated non-catalytic subunit gamma 3)
- PTPN1 (protein tyrosine phosphatase non-receptor type 1)
- RAF1 (Raf-1 proto-oncogene, serine/threonine kinase)
- RAPGEF1 (Rap guanine nucleotide exchange factor 1)
- RHEB (Ras homolog, mTORC1 binding)
- RHOQ (ras homolog family member Q)
- RICTOR (RPTOR independent companion of MTOR complex 2)
- RPS6KA1 (ribosomal protein S6 kinase A1)
- RPS6KA2 (ribosomal protein S6 kinase A2)
- RPS6KA3 (ribosomal protein S6 kinase A3)
- RPS6KA4 (ribosomal protein S6 kinase A4)
- RPS6KA5 (ribosomal protein S6 kinase A5)
- RPS6KA6 (ribosomal protein S6 kinase A6)
- RPS6KB1 (ribosomal protein S6 kinase B1)
- RPS6KB2 (ribosomal protein S6 kinase B2)
- RPTOR (regulatory associated protein of MTOR complex 1)
- RXRA (retinoid X receptor alpha)
- SCD (stearoyl-CoA desaturase)
- SESN3 (sestrin 3)
- SHC1 (SHC adaptor protein 1)
- SHC2 (SHC adaptor protein 2)
- SHC3 (SHC adaptor protein 3)
- SLC16A2 (solute carrier family 16 member 2)
- SLC2A1 (solute carrier family 2 member 1)
- SLC2A4 (solute carrier family 2 member 4)
- SLCO1C1 (solute carrier organic anion transporter family member 1C1)
- SOS1 (SOS Ras/Rac guanine nucleotide exchange factor 1)
- SOS2 (SOS Ras/Rho guanine nucleotide exchange factor 2)
- SREBF1 (sterol regulatory element binding transcription factor 1)
- SREBF2 (sterol regulatory element binding transcription factor 2)
- THRA (thyroid hormone receptor alpha)
- THRB (thyroid hormone receptor beta)
- TRIP10 (thyroid hormone receptor interactor 10)
- TSC1 (TSC complex subunit 1)
- TSC2 (TSC complex subunit 2)
